Set: NFE2L2
Species: Homo sapiens
Database: Enrichr library Enrichr Submissions TF-Gene Coocurrence
Set type: genes that most often occur with a transcription factor in gene lists submitted by users
Resource: http://amp.pharm.mssm.edu/Enrichr

Genes (299):
ABCA1, ACTB, ACTG1, ACTN1, ACTR3, ADM, AHNAK, AHR, ALCAM, ALDH2, ALDOA, ANXA1, ANXA2, ANXA3, ANXA5, APOE, APP, ARID5B, ATF3, ATF4, ATP1A1, ATP1B1, AURKB, B2M, BACH1,
BAG3, BCL3, BCL6, BHLHE40, BIRC3, BTG1, BTG2, CAPN2, CAT, CAV1, CCL2, CCN1, CCN2, CCND1, CCND2, CD14, CD44, CD74, CD9, CDH1, CDKN1A, CEBPA, CEBPB, CEBPD, CFLAR,
CITED2, CLIC1, CLIC4, CLTC, CLU, CNN3, COLEC11, CREB1, CREG1, CSRP1, CSTB, CTDSP2, CTNNB1, CTSB, CTSC, CTSD, CTSS, CXCR4, CYP1B1, DDIT3, DDIT4, DDR2, DLC1, DNAJA1, DNAJB1,
DNPEP, DUSP1, DUSP5, DUSP6, EEF1A1, EFNA2, EGFR, EGR1, EIF1, EMP1, ENO1, EPAS1, EPRS1, ERRFI1, ETS1, ETS2, EZR, F3, FLNB, FN1, FOS, FOSL2, FOXO1, FOXO3, FTH1,
GADD45A, GADD45B, GAPDH, GBP2, GDF15, GJA1, GLRX, GLUL, GNAS, GPI, GPX1, GRN, GSN, GSTP1, HERPUD1, HES1, HEXB, HIF1A, HMGCS1, HMOX1, HNRNPA2B1, HOOK1, HOOK2, HSP90AA1, HSP90AB1,
HSP90B1, HSPA5, HSPA8, HSPB1, HSPD1, HSPH1, ICAM1, ID1, ID2, ID3, IDH1, IER2, IER3, IER5, IFITM2, IFITM3, IFNGR1, IFRD1, IGF1R, IGFBP3, IL1B, IL6ST, INSIG1, IQGAP1, IRF1,
IRF2BP2, IRS2, ITGAV, ITGB1, ITM2B, ITM2C, IVNS1ABP, JAK1, JUN, JUNB, JUND, KLF10, KLF4, KLF6, KLF9, LAMP2, LDHA, LDLR, LGALS1, LGALS3, LGALS3BP, LITAF, LMNA, LRIG1, MAFF,
MARCKS, MAT2A, MBNL1, MCL1, MGST1, MRPS12, MRPS7, MRTFA, MSN, MT2A, MTHFD2, MYC, MYH9, MYL12A, NAMPT, NCOA3, NDRG1, NFIL3, NFKB1, NFKBIA, NFKBIZ, NOTCH1, NQO1, NR3C1, NR4A1,
NR4A2, NRIP1, PABPC1, PCDHB16, PDE4B, PDPK1, PFKFB3, PHLDA1, PIK3R1, PIM1, PKM, PKN1, PLAUR, PLIN2, PLPP3, PMAIP1, PMP22, PNRC1, POLR1G, PPARG, PPP1R15A, PRDX1, PRDX6, PRG2, PRKCSH,
PRNP, PSAP, PTEN, PTGS2, PTP4A1, PXDN, RGS2, RHOA, RHOB, RND3, RTN4, RUNX1, S100A10, S100A4, S100A6, SAT1, SDC4, SDCBP, SELENOP, SERPINE1, SERPINE2, SGK1, SLC20A1, SLC2A1, SLC38A2,
SLC3A2, SLC7A11, SLC7A5, SMAD3, SMAD7, SOCS3, SOD2, SOX4, SPARC, SPP1, SQSTM1, STAT1, STAT3, TAGLN2, TCF4, TCF7L2, TFRC, TGFBI, TGFBR2, TGIF1, TGM2, THBS1, TIMP1, TIMP2, TIMP3,
TINAGL1, TIPARP, TNFAIP3, TNFRSF1A, TOB1, TPM1, TRAF3, TRIB1, TSC22D1, TSC22D3, TUBA1A, TUBB, TUBB6, TXNIP, TXNRD1, UBC, VEGFA, VIM, WSB1, XBP1, YWHAZ, ZFP36, ZFP36L1, ZFP36L2
